NCI-H226
Homo sapiens, Enrichr library DepMap CRISPR GeneDependency CellLines 2023

Set type: genes whose CRISPR knockout reduces the fitness of a cancer cell line
Resource: https://depmap.org/

Genes (419):
ACSL4, ADRM1, ADSS2, AGL, AHCYL1, AHNAK, AKIRIN1, AKR1B15, ALDH9A1, ANKMY2, ANKRA2, APH1A, ARHGAP11A, ARHGEF2, ARHGEF5, ARMC6, ASNS, ATAD2, ATAD5, ATP11B, ATP23, ATP5MJ, ATRX, AVPR1A, BARD1,
BARHL2, BAZ1B, BET1, BPIFA3, BRCA1, BRMS1, BSN, BTBD7, BTRC, C1D, C1S, C3orf62, CA5A, CACNB3, CAMLG, CAND1, CARM1, CCDC148, CCDC30, CCDC43, CCDC9, CCNE1, CCNT2, CD55, CDC25A,
CDK6, CEP135, CEPT1, CFAP97D1, CFDP1, CGAS, CHD2, CHST8, CIAO2A, CIMAP3, CIMIP1, CITED4, CLCC1, CLTCL1, CMIP, CNOT7, COASY, COCH, COQ2, COX19, COXFA4, CPAMD8, CRIPT, CRYGD, CTDNEP1,
CTXN1, CYB5B, CYB5R4, CYFIP1, CYP2A13, CYP3A43, DAXX, DAZL, DDN, DDX17, DENND10, DENND1C, DERL2, DIPK1A, DMKN, DNAJA1, DRG1, DROSHA, EAF1, EEF1A1, EFCAB5, EHMT2, EIF1AY, EMC1, EMC2,
EMC4, EMC6, ENDOG, ERCC4, ESCO2, EXT1, FAAP20, FAAP24, FAM171B, FAM229A, FAM91A1, FBXL6, FCGR1A, FERMT2, FERMT3, FGFR1, FIMP1, FOSL1, FPGS, FRS2, FUT4, GAL3ST4, GATAD2A, GCSH, GDF1,
GJA3, GLMN, GNAQ, GON4L, GOSR1, GOT2, GPBP1L1, GPSM3, GRAP, GSTM2, H1-2, H2AC7, H2AC8, H3-3B, HAP1, HAPLN2, HAPSTR1, HDGFL2, HIGD1A, HJV, HOXB9, HOXC13, HSF2, HSF5, HSP90AA1,
ICE2, IHO1, INTS4, IPPK, ITGAV, ITGB5, KAT2A, KCNA10, KCNA4, KCNJ9, KCTD10, KIAA1143, KICS2, KIFBP, KLB, KLF16, KLHL11, KLHL41, KRT1, KRT12, KRT31, KRT8, KRTAP10-9, KRTAP17-1, KRTAP19-6,
KRTAP4-9, LCE1F, LCE2C, LCE3A, LGALS14, LLPH, LRRC37B, LSM14A, LTF, LYRM2, MAP2K4, MAPK1IP1L, MBTPS2, MDM2, ME1, MEAF6, MED10, MED7, MEIOC, METTL15, METTL17, MIX23, MLX, MMGT1, MPHOSPH6,
MPPE1, MPV17L2, MRPL15, MSL1, MTF1, MYG1, MYSM1, NAMPT, NASP, NCKAP5L, NCOA6, NDUFB1, NFATC2IP, NFE2L3, NFYA, NHLRC3, NKX1-2, NME2, NPM1, NRDC, NSMCE1, NSMCE2, NSMCE4A, NUCKS1, NUDT16L1,
NUP58, OOEP, OTUD5, PAIP1, PALB2, PBX2, PCDHGB1, PCMTD1, PCNP, PDCD5, PDZD4, PEX13, PHF12, PHTF1, PIGW, PIK3R3, PNISR, POGZ, POLR1G, POM121, POU2F1, PPM1D, PPP1R3E, PPP3CB, PPP6C,
PRKACG, PRKAG1, PRKRIP1, PRUNE1, PSME3, PTBP1, PTCD1, PTK2, RAB1A, RAB7A, RAD18, RALBP1, RASGRP2, RAVER2, RB1CC1, RBM23, RCOR1, RCOR2, REV3L, RFC1, RGL4, RGS13, RHOA, RILP, RIPK3,
RNASE3, RNF103, RNF11, RNF181, RNF212B, RPL13A, RPL15, RPL21, RPL23A, RPL35A, RPL36A, RPL6, RPL7L1, RPP25L, RPRD1B, RPS10, RPS2, RPSA, RRN3, RSAD1, RSPH9, RUNX2, SANBR, SCAF1, SCARF1,
SCG5, SCNM1, SEC14L2, SEC22A, SELENOK, SEPHS2, SETD5, SETDB2, SGCD, SHC3, SINHCAF, SLC16A4, SLC25A40, SLC25A41, SLC29A2, SLC35D2, SLC44A3, SLC4A7, SLC6A4, SMG1, SNRPD3, SNTA1, SNX32, SNX6, SOS1,
SOWAHC, SOX2, SOX30, SPAG9, SPANXN2, SPINK14, SPNS1, SPRING1, SPRR1B, SREBF1, SRRM2, STAM2, STARD7, STAT5B, STEAP2, STXBP3, SUCLA2, SUGP2, SUMO2, SVBP, SYCP1, SYT2, TADA2A, TAF13, TAF4,
TBC1D10B, TBC1D28, TBX1, TEAD1, TENT4B, TFG, THAP5, THRAP3, THUMPD1, TIPRL, TM2D2, TMEM41A, TMEM41B, TMEM50B, TMT1A, TMX1, TNS3, TOX4, TRAPPC13, TRIM61, TRIM72, TSC2, TSPYL5, TWF1, UBAP2L,
UBE2H, UBIAD1, UBR5, UEVLD, UGT1A5, UNC50, UQCR11, UQCRQ, USE1, USP1, USP18, USP30, USP34, USP4, VCL, VGLL3, VPS16, VPS52, VPS54, WAC, WAPL, WARS2, WDR36, WDR44, WDR48,
WDR70, WDR88, YAP1, YEATS2, YWHAZ, ZDHHC18, ZFP36L1, ZFP69, ZMYM1, ZNF181, ZNF219, ZNF559, ZNF593, ZNF658, ZNF687, ZNF689, ZNF91, ZNRD2, ZSCAN20
